# von Willebrand Disease, Type 1

Organism: Homo sapiens
Source: DisGeNET, all sources
Class: Disease or Syndrome

Score 0.3 or more (1):
- VWF (von Willebrand factor)

Score below 0.1, mostly text-mined (38):
- F8 (coagulation factor VIII)
- COX8A (cytochrome c oxidase subunit 8A)
- ADAMTS13 (ADAM metallopeptidase with thrombospondin type 1 motif 13)
- STXBP5 (syntaxin binding protein 5)
- CLEC4M (C-type lectin domain family 4 member M)
- ABO (ABO, alpha 1-3-N-acetylgalactosaminyltransferase and alpha 1-3-galactosyltransferase)
- GP6 (glycoprotein VI platelet)
- ADRA1A (adrenoceptor alpha 1A)
- ADRA2B (adrenoceptor alpha 2B)
- BAAT (bile acid-CoA:amino acid N-acyltransferase)
- BRS3 (bombesin receptor subtype 3)
- EDNRA (endothelin receptor type A)
- STX2 (syntaxin 2)
- F11 (coagulation factor XI)
- GPR42 (G protein-coupled receptor 42)
- CFH (complement factor H)
- ITGA2 (integrin subunit alpha 2)
- PFDN5 (prefoldin subunit 5)
- PTGIR (prostaglandin I2 receptor)
- SSTR4 (somatostatin receptor 4)
- FZD4 (frizzled class receptor 4)
- LPAR2 (lysophosphatidic acid receptor 2)
- CXCR6 (C-X-C motif chemokine receptor 6)
- HPSE (heparanase)
- LPAR3 (lysophosphatidic acid receptor 3)
- QRSL1 (glutaminyl-tRNA amidotransferase subunit QRSL1)
- STAB2 (stabilin 2)
- ACKR3 (atypical chemokine receptor 3)
- LGR6 (leucine rich repeat containing G protein-coupled receptor 6)
- P2RY12 (purinergic receptor P2Y12)
- MRGPRX3 (MAS related GPR family member X3)
- MRGPRX4 (MAS related GPR family member X4)
- GPR151 (G protein-coupled receptor 151)
- OXER1 (oxoeicosanoid receptor 1)
- GPRC6A (G protein-coupled receptor class C group 6 member A)
- MRGPRX1 (MAS related GPR family member X1)
- VN1R17P (vomeronasal 1 receptor 17 pseudogene)
- GPR166P (G protein-coupled receptor 166, pseudogene)

UMLS: C1264039
